Category: Signaling: lipid: kinase PI4
Species: Caenorhabditis elegans
Database: WormCat

Genes (6):
C56A3.8, pifk-1A, pifk-1B, ppk-1, ppk-2, ZC8.6
